Organism: Canis lupus familiaris
Source: Gene Ontology annotations
Aspect: molecular function
Evidence codes: IBA biological aspect of ancestor; IEA electronic annotation

Genes annotated directly (1):
- PMCH (pro-melanin concentrating hormone): enables, IBA; IEA

GO term: type 1 melanin-concentrating hormone receptor binding
Binding to a type 1 melanin-concentrating hormone receptor.
Identifier: GO:0031777
Parent terms: is a melanin-concentrating hormone receptor binding
